T-B+ severe combined immunodeficiency due to CD45 deficiency
Homo sapiens, GenCC gene-disease validity submissions

Identifier: MONDO:0015702

Genes (1):
- PTPRC (protein tyrosine phosphatase receptor type C): supportive (autosomal recessive, Orphanet) PMID:11145714
